NUF2 (Homo sapiens): relations recorded in curated interaction databases

NUF2 interacts with AAMDC (BioGRID) [PMID 24981860]; ATF3 (IntAct) [PMID 16169070]; ATG4A (IntAct/BioGRID) [PMID 26496610]; AURKA (BioGRID) [PMID 14602875]; AURKB (BioGRID) [PMID 14602875]; AZGP1 (BioGRID) [PMID 21988832]; BCAR1 (BioGRID) [PMID 33001583]; BMAL1 (IntAct/BioGRID) [PMID 27173435]; BOLA2 (BioGRID) [PMID 24981860]; BOLA2B (BioGRID) [PMID 24981860]; BUB1 (IntAct/BioGRID) [PMID 20360068]; BUB1B (IntAct/BioGRID) [PMID 25852190]; C6orf141 (IntAct/BioGRID) [PMID 28514442, 33961781]; CAVIN1 (IntAct/BioGRID) [PMID 27173435]; CCDC93 (IntAct/BioGRID) [PMID 27173435]; CCHCR1 (IntAct/BioGRID) [PMID 27173435]; CDC5L (IntAct/BioGRID) [PMID 20467437]; CDT1 (IntAct/DIP) [PMID 22581055]; CENPB (IntAct) [PMID 11266451]; CENPC (IntAct/BioGRID) [PMID 28514442, 33961781]; CENPE (IntAct/BioGRID) [PMID 17535814, 19779646]; CENPH (BioGRID) [PMID 15713649]; CFAP184 (BioGRID) [PMID 33961781]; CIT (BioGRID) [PMID 31586073]; CLIC2 (BioGRID) [PMID 35831314].
NUF2 interacts with CLOCK (IntAct/BioGRID) [PMID 27173435]; COPS7A (IntAct/BioGRID) [PMID 26496610]; CRYAA (BioGRID) [PMID 33961781]; CTDP1 (IntAct/BioGRID) [PMID 26496610]; DCTN1 (BioGRID) [PMID 34079125]; DCTN2 (BioGRID) [PMID 34079125]; DDX6 (BioGRID) [PMID 24981860]; DGKE (IntAct/BioGRID) [PMID 17353931]; DIABLO (BioGRID) [PMID 35941108]; DNAJB11 (BioGRID) [PMID 35831314]; DSN1 (IntAct/BioGRID) [PMID 26186194, 26496610, 27705803, 28514442, 33961781, 35271311]; DTNBP1 (BioGRID) [PMID 17043677]; DUSP16 (BioGRID) [PMID 33961781]; DZIP3 (IntAct/BioGRID) [PMID 27173435]; EGLN3 (IntAct/BioGRID) [PMID 26972000]; EXOC1 (IntAct/BioGRID) [PMID 17043677, 28514442, 31413325, 33961781]; GIT2 (IntAct/BioGRID) [PMID 27173435]; GOLGA5 (IntAct/BioGRID) [PMID 27173435]; GRIPAP1 (IntAct/BioGRID) [PMID 27173435]; GUSBP5 (BioGRID) [PMID 33961781]; HAUS3 (BioGRID) [PMID 33961781]; HAUS6 (IntAct/BioGRID) [PMID 27173435]; HAX1 (BioGRID) [PMID 32877691]; HERC2 (BioGRID) [PMID 33961781]; HERC4 (IntAct/BioGRID) [PMID 26496610].
NUF2 interacts with HMG20A (IntAct/BioGRID) [PMID 27173435]; HNF1A (BIND) [PMID 14988562]; HNF4A (BIND) [PMID 14988562]; HSBP1 (BioGRID) [PMID 33961781]; HSPA4 (BioGRID) [PMID 35271311]; INPP5B (IntAct/BioGRID) [PMID 26496610]; KIF3A (IntAct/BioGRID) [PMID 26496610]; KIF7 (BioGRID) [PMID 33961781]; KNL1 (IntAct/BioGRID) [PMID 26496610, 33961781, 35271311]; KRT2 (BioGRID) [PMID 33961781]; KRT38 (BioGRID) [PMID 33961781]; KRT39 (BioGRID) [PMID 33961781]; KRT8 (BioGRID) [PMID 34079125]; KTN1 (BioGRID) [PMID 33961781]; LURAP1 (BioGRID) [PMID 33961781]; MAX (IntAct/BioGRID) [PMID 27173435]; METTL17 (BioGRID) [PMID 24981860]; MIS12 (IntAct/BioGRID) [PMID 15371340, 20360068, 26496610, 33961781, 35271311]; MYBL2 (IntAct/BioGRID) [PMID 26496610]; NCKAP5L (IntAct/BioGRID) [PMID 27173435]; NDC80 (IntAct/DIP/BioGRID) [PMID 14602875, 14699129, 15961401, 17129783, 18455984, 20360068 and 11 more]; NEURL4 (BioGRID) [PMID 33961781]; NPAS1 (BioGRID) [PMID 33961781]; NSFL1C (IntAct/BioGRID) [PMID 26496610]; NSL1 (IntAct/BioGRID) [PMID 26186194, 26496610, 28514442, 33961781, 35271311].
NUF2 interacts with NTAQ1 (IntAct/BioGRID) [PMID 28514442, 33961781]; NTRK1 (BioGRID) [PMID 25921289]; OGT (BioGRID) [PMID 32994395]; OIP5 (IntAct/BioGRID) [PMID 27173435]; PCM1 (IntAct/BioGRID) [PMID 26638075, 34079125]; PHF21A (IntAct/BioGRID) [PMID 27173435]; PHLDB3 (IntAct/BioGRID) [PMID 27173435]; PKN3 (IntAct/BioGRID) [PMID 27173435]; PLEKHA4 (BioGRID) [PMID 31091453]; PMF1 (IntAct/BioGRID) [PMID 26496610, 28514442, 33961781]; PPIG (IntAct/BioGRID) [PMID 26496610]; PPP1CC (IntAct/BioGRID) [PMID 26186194, 28514442, 33961781]; PRKN (BioGRID) [PMID 35256949]; PRPF40A (BioGRID) [PMID 35271311]; PSMD9 (IntAct/BioGRID) [PMID 27173435]; RABGAP1 (BioGRID) [PMID 33961781]; RABGAP1L (IntAct/BioGRID) [PMID 27173435, 33961781]; RABGEF1 (IntAct/BioGRID) [PMID 27173435]; RAD51B (BioGRID) [PMID 33961781]; RCOR1 (IntAct/BioGRID) [PMID 27173435]; RET (BioGRID) [PMID 26638075, 34079125]; RFXANK (BioGRID) [PMID 33961781]; ROCK1 (BioGRID) [PMID 35831314]; RPRD1A (IntAct/BioGRID) [PMID 27173435]; SDCBP2 (IntAct/BioGRID) [PMID 21988832].
NUF2 interacts with SEC23A (BioGRID) [PMID 35831314]; SLC30A9 (BioGRID) [PMID 33961781]; SMC1A (IntAct/BioGRID) [PMID 26496610]; SNW1 (IntAct/BioGRID) [PMID 20467437]; SP100 (IntAct/BioGRID) [PMID 26496610]; SPC24 (IntAct/DIP/BioGRID) [PMID 15961401, 22939629, 24981860, 26068854, 26186194, 26496610 and 4 more]; SPC25 (IntAct/DIP/BioGRID) [PMID 15961401, 18455984, 22939629, 24981860, 26068854, 26186194 and 5 more]; SRCAP (IntAct/BioGRID) [PMID 26496610]; TFPT (IntAct/BioGRID) [PMID 27173435]; TNK2 (IntAct/BioGRID) [PMID 32707033]; TPM3 (BioGRID) [PMID 33961781]; TPST2 (BioGRID) [PMID 33961781]; TRIM36 (BioGRID) [PMID 34079125]; TRIM67 (BioGRID) [PMID 36215168]; TSNAX (IntAct/BioGRID) [PMID 26496610]; TTK (IntAct/DIP) [PMID 26068854]; TUFT1 (IntAct/BioGRID) [PMID 27173435]; UBQLN2 (BioGRID) [PMID 33277362]; VPS50 (IntAct/BioGRID) [PMID 27173435]; VPS53 (IntAct/BioGRID) [PMID 27173435]; YEATS4 (IntAct/BioGRID) [PMID 27173435]; ZWINT (IntAct/BioGRID) [PMID 20360068, 26186194, 26496610, 28514442, 33961781].
NUF2 is in a complex with NDC80 (IntAct/CORUM) [PMID 12925767, 14681455, 14699129, 15509863, 15661517, 23418356]; SPC24 (IntAct/CORUM) [PMID 12925767, 14681455, 14699129, 15509863, 15661517, 23418356]; SPC25 (IntAct/CORUM) [PMID 12925767, 14681455, 14699129, 15509863, 15661517, 23418356].